# dol-P-Man:Man(1)GlcN-acyl-PI alpha-1,6-mannosyltransferase activity

Organism: Schizosaccharomyces pombe
Source: Gene Ontology annotations
Aspect: molecular function
Evidence codes: IBA biological aspect of ancestor; ISO sequence orthology

Catalysis of the transfer of an alpha-D-mannosyl residue from dolichol-P-mannose to Man(1)-GlcN-acyl-PI, forming an alpha-(1->6)-D-mannosyl-D-mannose linkage. This transfers the second mannose to the GPI precursor.

Genes annotated directly (1):
- gpi18 (dolichyl-phosphate-mannose--glycolipid alpha-mannosyltransferase PIGV): enables, IBA; ISO PMID:15623507

Identifier: GO:0120563
Synonyms: glycosylphosphatidylinositol-mannosyltransferase II activity; GPI-MT-II activity
Parent terms: is a alpha-1,6-mannosyltransferase activity; is a GPI mannosyltransferase activity
